# miR-383-5p.2

Organism: Mus musculus
Source: TargetScan Mouse
Method: predicted from conserved seed matches in 3' UTRs; 8mer sites are usually the strongest, then 7mer-m8 and 7mer-A1

Predicted targets whose best site is 7mer-1a (26):
- Zbtb21 (zinc finger and BTB domain containing 21)
- Ppp4r4 (protein phosphatase 4, regulatory subunit 4)
- Pogk (pogo transposable element with KRAB domain)
- Msh6 (mutS homolog 6)
- Hivep2 (human immunodeficiency virus type I enhancer binding protein 2)
- Fchsd2 (FCH and double SH3 domains 2)
- Lrrc4c (leucine rich repeat containing 4C)
- Ankrd28 (ankyrin repeat domain 28)
- Foxp2 (forkhead box P2)
- Polr3g (polymerase (RNA) III (DNA directed) polypeptide G)
- Hipk3 (homeodomain interacting protein kinase 3)
- Aff4 (AF4/FMR2 family, member 4)
- Cdh6 (cadherin 6)
- Crebrf (CREB3 regulatory factor)
- Foxn3 (forkhead box N3)
- Ark2c (arkadia (RNF111) C-terminal like ring finger ubiquitin ligase 2C)
- Rbfox1 (RNA binding protein, fox-1 homolog (C. elegans) 1)
- Timm17b (translocase of inner mitochondrial membrane 17b)
- Ap5m1 (adaptor-related protein complex 5, mu 1 subunit)
- Pou3f3 (POU domain, class 3, transcription factor 3)
- Ints1 (integrator complex subunit 1)
- Sema3a (sema domain, immunoglobulin domain (Ig), short basic domain, secreted, (semaphorin) 3A)
- Fxyd6 (FXYD domain-containing ion transport regulator 6)
- Pde1a (phosphodiesterase 1A, calmodulin-dependent)
- Api5 (apoptosis inhibitor 5)
- Eif4e (eukaryotic translation initiation factor 4E)

Predicted targets whose best site is 7mer-m8 (109):
- Abhd17c (abhydrolase domain containing 17C)
- Agfg1 (ArfGAP with FG repeats 1)
- Anpep (alanyl aminopeptidase, membrane)
- Ap3m1 (adaptor-related protein complex 3, mu 1 subunit)
- Arid2 (AT-rich interaction domain 2)
- Arl3 (ADP-ribosylation factor-like 3)
- Ascc3 (activating signal cointegrator 1 complex subunit 3)
- Atxn1l (ataxin 1-like)
- Aven (apoptosis, caspase activation inhibitor)
- Bcl2l11 (BCL2 like 11)
- Bmp2 (bone morphogenetic protein 2)
- Cbx5 (chromobox 5)
- Ccdc85c (coiled-coil domain containing 85C)
- Cdh23 (cadherin related 23 (otocadherin))
- Chpf2 (chondroitin polymerizing factor 2)
- Chsy1 (chondroitin sulfate synthase 1)
- Cox6a1 (cytochrome c oxidase subunit 6A1)
- Cplx2 (complexin 2)
- Ddx6 (DEAD-box helicase 6)
- Dnajc5 (DnaJ heat shock protein family (Hsp40) member C5)
- Dpp10 (dipeptidylpeptidase 10)
- Dpp6 (dipeptidylpeptidase 6)
- Eloc (elongin C)
- Fam120a (family with sequence similarity 120, member A)
- Fkbp1a (FK506 binding protein 1a)
- Frrs1l (ferric-chelate reductase 1 like)
- Gata6 (GATA binding protein 6)
- Gm10742 (predicted gene 10742)
- Gosr1 (golgi SNAP receptor complex member 1)
- Gphn (gephyrin)
- Gria2 (glutamate receptor, ionotropic, AMPA2 (alpha 2))
- Grm5 (glutamate receptor, metabotropic 5)
- Gzf1 (GDNF-inducible zinc finger protein 1)
- Hecw2 (HECT, C2 and WW domain containing E3 ubiquitin protein ligase 2)
- Hipk2 (homeodomain interacting protein kinase 2)
- Hmgn2 (high mobility group nucleosomal binding domain 2)
- Hoxc10 (homeobox C10)
- Igf2bp1 (insulin-like growth factor 2 mRNA binding protein 1)
- Kansl1 (KAT8 regulatory NSL complex subunit 1)
- Kcnj10 (potassium inwardly-rectifying channel, subfamily J, member 10)
- Kcnj4 (potassium inwardly-rectifying channel, subfamily J, member 4)
- Kdm5b (lysine demethylase 5B)
- Kif1b (kinesin family member 1B)
- Lamp3 (lysosomal-associated membrane protein 3)
- Lratd1 (LRAT domain containing 1)
- Lysmd1 (LysM, putative peptidoglycan-binding, domain containing 1)
- Macir (macrophage immunometabolism regulator)
- Man2a1 (mannosidase 2, alpha 1)
- Map3k9 (mitogen-activated protein kinase kinase kinase 9)
- Med19 (mediator complex subunit 19)
- Mettl16 (methyltransferase 16, N6-methyladenosine)
- Mtf1 (metal response element binding transcription factor 1)
- Nck2 (non-catalytic region of tyrosine kinase adaptor protein 2)
- Nckap1 (NCK-associated protein 1)
- Nnat (neuronatin)
- Nrp2 (neuropilin 2)
- Nufip1 (nuclear FMR1 interacting protein 1)
- Or1e29 (olfactory receptor family 1 subfamily E member 29)
- Pak3 (p21 (RAC1) activated kinase 3)
- Pan3 (PAN3 poly(A) specific ribonuclease subunit)
- Paqr5 (progestin and adipoQ receptor family member V)
- Pcdh19 (protocadherin 19)
- Pex19 (peroxisomal biogenesis factor 19)
- Pou4f2 (POU domain, class 4, transcription factor 2)
- Pptc7 (PTC7 protein phosphatase homolog)
- Prkag1 (protein kinase, AMP-activated, gamma 1 non-catalytic subunit)
- Prpf4b (pre-mRNA processing factor 4B)
- Prrc2c (proline-rich coiled-coil 2C)
- Ptgs1 (prostaglandin-endoperoxide synthase 1)
- Ptpn14 (protein tyrosine phosphatase, non-receptor type 14)
- Purb (purine rich element binding protein B)
- Rab8a (RAB8A, member RAS oncogene family)
- Rad51 (RAD51 recombinase)
- Rbm20 (RNA binding motif protein 20)
- Rc3h2 (ring finger and CCCH-type zinc finger domains 2)
- Rgs7bp (regulator of G-protein signalling 7 binding protein)
- Rsbn1 (rosbin, round spermatid basic protein 1)
- Runx1t1 (RUNX1 translocation partner 1)
- Samd8 (sterile alpha motif domain containing 8)
- Sbk1 (SH3-binding kinase 1)
- Sfxn1 (sideroflexin 1)
- Smyd4 (SET and MYND domain containing 4)
- Snx11 (sorting nexin 11)
- Sp1 (trans-acting transcription factor 1)
- Sppl2a (signal peptide peptidase like 2A)
- Spred3 (sprouty-related EVH1 domain containing 3)
- Stt3a (STT3, subunit of the oligosaccharyltransferase complex, homolog A (S. cerevisiae))
- Stx16 (syntaxin 16)
- Syt2 (synaptotagmin II)
- Tbcel (tubulin folding cofactor E-like)
- Thsd7a (thrombospondin, type I, domain containing 7A)
- Timm22 (translocase of inner mitochondrial membrane 22)
- Tmem167b (transmembrane protein 167B)
- Tmem248 (transmembrane protein 248)
- Tnik (TRAF2 and NCK interacting kinase)
- Tpm3-rs7 (tropomyosin 3, related sequence 7)
- Tspan3 (tetraspanin 3)
- Ube2r2 (ubiquitin-conjugating enzyme E2R 2)
- Uggt1 (UDP-glucose glycoprotein glucosyltransferase 1)
- Uqcc1 (ubiquinol-cytochrome c reductase complex assembly factor 1)
- Uqcr10 (ubiquinol-cytochrome c reductase, complex III subunit X)
- Vegfa (vascular endothelial growth factor A)
- Vipas39 (VPS33B interacting protein, apical-basolateral polarity regulator, spe-39 homolog)
- Vps35 (VPS35 retromer complex component)
- Vsir (V-set immunoregulatory receptor)
- Vstm2a (V-set and transmembrane domain containing 2A)
- Wnt2b (wingless-type MMTV integration siteWNT)
- Zbtb39 (zinc finger and BTB domain containing 39)
- Zfhx3 (zinc finger homeobox 3)

Predicted targets whose best site is 8mer (54):
- Acaa1a (acetyl-Coenzyme A acyltransferase 1A)
- Agr3 (anterior gradient 3)
- Ankrd40cl (ANKRD40 C-terminal like)
- Bcl2l2 (BCL2-like 2)
- Ccdc85b (coiled-coil domain containing 85B)
- Cd72 (CD72 antigen)
- Cdk19 (cyclin dependent kinase 19)
- Cdv3 (carnitine deficiency-associated gene expressed in ventricle 3)
- Col4a3 (collagen, type IV, alpha 3)
- Csnk1d (casein kinase 1, delta)
- Ctdnep1 (CTD nuclear envelope phosphatase 1)
- Ctnnd1 (catenin delta 1)
- Dnaaf2 (dynein, axonemal assembly factor 2)
- Dock4 (dedicator of cytokinesis 4)
- Emc7 (ER membrane protein complex subunit 7)
- Emilin2 (elastin microfibril interfacer 2)
- Gm28635
- Gm9881 (predicted gene 9881)
- Hipk1 (homeodomain interacting protein kinase 1)
- Kcnh7 (potassium voltage-gated channel, subfamily H (eag-related), member 7)
- Kcnh8 (potassium voltage-gated channel, subfamily H (eag-related), member 8)
- Kifap3 (kinesin-associated protein 3)
- Lcor (ligand dependent nuclear receptor corepressor)
- Lmbrd2 (LMBR1 domain containing 2)
- Lratd2 (LRAT domain containing 2)
- Map2 (microtubule-associated protein 2)
- Mapkapk2 (MAP kinase-activated protein kinase 2)
- Met (met proto-oncogene, receptor tyrosine kinase)
- Mga (MAX gene associated)
- Mllt3 (myeloid/lymphoid or mixed-lineage leukemia; translocated to, 3)
- Mob3b (MOB kinase activator 3B)
- Mtdh (metadherin)
- Mtmr10 (myotubularin related protein 10)
- Nmrk1 (nicotinamide riboside kinase 1)
- Onecut1 (one cut domain, family member 1)
- Ophn1 (oligophrenin 1)
- Or2a55-ps1 (olfactory receptor family 2 subfamily A member5, pseudogene 1)
- Pak1 (p21 (RAC1) activated kinase 1)
- Pappa2 (pappalysin 2)
- Per1 (period circadian clock 1)
- Phospho2 (phosphatase, orphan 2)
- Ppargc1a (peroxisome proliferative activated receptor, gamma, coactivator 1 alpha)
- Rere (arginine glutamic acid dipeptide (RE) repeats)
- Senp8 (SUMO peptidase family member, NEDD8 specific)
- Slc25a42 (solute carrier family 25, member 42)
- Socs7 (suppressor of cytokine signaling 7)
- Sp9 (trans-acting transcription factor 9)
- Spry4 (sprouty RTK signaling antagonist 4)
- Stard8 (StAR related lipid transfer domain containing 8)
- Tmem26 (transmembrane protein 26)
- Tmem263 (transmembrane protein 263)
- Ubxn7 (UBX domain protein 7)
- Zdhhc5 (zinc finger, DHHC domain containing 5)
- Zranb2 (zinc finger, RAN-binding domain containing 2)
